# inosine transport

Organism: Rattus norvegicus
Source: Gene Ontology annotations
Aspect: biological process
Evidence codes: IEA electronic annotation; ISO sequence orthology; ISS sequence or structural similarity

The directed movement of the purine ribonucleoside inosine, also known as hypoxanthine riboside, into, out of or within a cell, or between cells, by means of some agent such as a transporter or pore.

Genes annotated directly (4):
- Slc29a1 (solute carrier family 29 member 1): involved in, ISS; IEA; ISO
- Slc28a2 (solute carrier family 28 member 2): involved in, ISO
- Slc29a3 (solute carrier family 29 member 3): involved in, ISS; ISO
- Slc29a2 (solute carrier family 29 member 2): involved in, ISS; ISO

Identifier: GO:0035340
Synonyms: hypoxanthine riboside transport
Parent terms: is a nucleoside transport
